Disease: autoinflammation, antibody deficiency, and immune dysregulation syndrome
Species: Homo sapiens
Database: Alliance of Genome Resources disease annotations
Description: An autoimmune disease characterized by recurrent blistering skin lesions with a dense inflammatory infiltrate and variable involvement of other tissues, including joints, the eye, and the gastrointestinal tract that has material basis in heterozygous mutation in the PLCG2 gene on chromosome 16q23.
Identifier: DOID:0070615
Synonyms: APLAID; autoinflammation and PLCG2-associated antibody deficiency and immune dysregulation; AUTOINFLAMMATION, ANTIBODY DEFICIENCY, AND IMMUNE DYSREGULATION; autoinflammation, antibody deficiency, and immune dysregulation, PLCG2-associated; AUTOINFLAMMATION-PLCG2-ASSOCIATED ANTIBODY DEFICIENCY-IMMUNE DYSREGULATION
Parent terms: is a autosomal dominant disease; is a primary immunodeficiency disease; is a Hereditary Autoinflammatory Diseases
Evidence codes: IAGP association of genotype and phenotype

Associated genes (1):
- PLCG2 (phospholipase C gamma 2): implicated, IAGP
